Organism: Homo sapiens
Source: Harmonizome dataset HMDB Metabolites of Enzymes
Set type: metabolite
Association: protein-metabolite associations by manual literature curation
Measurement: association by literature curation

Genes (77):
PLA2G4C ATP10B PLD4 PLA2G2A CEPT1 PLA2G3 PLA2G2D PLA2G2C PLA2G6 ATP8A1 CHKA ATP11A PITPNA LPCAT2 LYPLA2 LPCAT3 ATP9A PLD1 PLA2G4D SGMS1 PITPNM1 APOA5 PLD2 PEBP4 PTDSS1
CHPT1 PLD6 PEBP1 LCAT PLA2G15 ATP11C LRAT ABCB4 PITPNB CLC ATP8B1 PITPNM2 PLA2G2F PITPNM3 PLD3 ATP8A2 PCYT1A MOGAT2 BDH1 PLSCR5 SCGB1A1 ATP10D LYPLA1 PLA2G1B ATP10A
PLA2G4B PLA2G5 LPCAT1 ATP8B2 PLCD3 PLB1 PEMT PLSCR4 ATP8B3 PLA2G10 PNPLA6 PLA2G4F ATP8B4 PLSCR2 PLA2G2E PLA2G4E SGMS2 ARFGAP1 PLTP PLSCR1 PLA2G4A ATP11B PLA2G12A PCYT1B PLA2G12B
PCTP PLSCR3

Gene set: PC(18:1(9Z)/22:6(4Z,7Z,10Z,13Z,16Z,19Z))
Link: http://www.hmdb.ca/metabolites/HMDB08123
